ASIC2 (Homo sapiens): relations recorded in curated interaction databases

ASIC2 interacts with ASIC1 (IntAct/BioGRID/HPRD) [PMID 9360943, 28514442, 33961781]; ASIC3 (BioGRID) [PMID 10842183]; ATF2 (BIND) [PMID 15546613]; BCAR1 (BioGRID) [PMID 33001583]; BCL6 (BIND) [PMID 15531890, 15577913]; CTNNB1 (BIND) [PMID 15304487]; E2F1 (BIND) [PMID 10766737, 11799066, 11799067]; E2F2 (BIND) [PMID 10766737]; E2F3 (BIND) [PMID 10766737]; E2F4 (BIND) [PMID 10766737, 11799066, 11799067, 15525513, 15782160]; ERMP1 (BioGRID) [PMID 33961781]; ESR1 (BIND) [PMID 15304487]; ETS2 (BIND) [PMID 12637547]; FAR2 (BioGRID) [PMID 33961781]; HADHB (BioGRID) [PMID 33961781]; HS2ST1 (BioGRID) [PMID 33961781]; IQGAP2 (BioGRID) [PMID 33961781]; JUN (BIND) [PMID 15546613]; MBD2 (BIND) [PMID 14633992]; NCOA3 (BIND) [PMID 15788656]; NCOR1 (BIND) [PMID 15531890, 15788656]; NCOR2 (BIND) [PMID 15531890]; PICK1 (BIND/IntAct/HPRD) [PMID 11739374, 11802773]; PLD1 (BioGRID) [PMID 33961781]; PLD2 (BioGRID) [PMID 33961781].
ASIC2 interacts with PRKN (BioGRID) [PMID 35256949]; RBL2 (BIND) [PMID 10766737, 15525513, 15861133]; SEC62 (BioGRID) [PMID 33961781]; SRC (BIND) [PMID 15788656]; STOM (BioGRID/HPRD) [PMID 15471860]; TAF1 (BIND) [PMID 15988478]; TRIM16 (HPRD) [PMID 10842183]; YME1L1 (BioGRID) [PMID 33961781].